Organism: Nakaseomyces glabratus CBS 138
Source: Gene Ontology annotations
Aspect: biological process
Evidence codes: IEA electronic annotation

Genes annotated directly (2):
- CAGL0I07909g: acts upstream of or within, IEA
- RAS1 (Ras family GTPase RAS1): acts upstream of or within, IEA

GO term: Ras protein signal transduction
An intracellular signaling cassette in which a small monomeric GTPase of the Ras subfamily relays a signal.
Identifier: GO:0007265
Synonyms: Ras mediated signal transduction
Parent terms: is a small GTPase-mediated signal transduction
